Organism: Rattus norvegicus
Source: Alliance of Genome Resources disease annotations
Evidence codes: IEA electronic annotation

Associated genes (3):
- Mmp9 (matrix metallopeptidase 9): marker via orthology, IEA based on MMP9 (Hsa)
- E2f1 (E2F transcription factor 1): marker via orthology, IEA based on E2F1 (Hsa)
- Becn1 (beclin 1): marker via orthology, IEA based on BECN1 (Hsa)

Further genes annotated to more specific terms (11):
- Ace (angiotensin I converting enzyme)
- Ccr5 (C-C motif chemokine receptor 5)
- Cd40 (CD40 molecule)
- Cd40lg (CD40 ligand)
- Ifnl1 (interferon, lambda 1)
- Kir3dl1 (killer cell immunoglobulin like receptor, three Ig domains and long cytoplasmic tail 1)
- Nefl (neurofilament light chain)
- Rfc1 (replication factor C subunit 1)
- S100b (S100 calcium binding protein B)
- Traf3 (Tnf receptor-associated factor 3)
- Tyrobp (transmembrane immune signaling adaptor Tyrobp)

Disease: viral encephalitis
An encephalitis that involves inflammation of the brain caused by viral infection.
Identifier: DOID:646
Synonyms: epidemic encephalitides; epidemic encephalitis; viral infectious encephalomyelitis
Parent terms: is a Central Nervous System Viral Diseases; is a Infectious Encephalitis
Child terms with annotated genes: progressive multifocal leukoencephalopathy (1); subacute sclerosing panencephalitis (3); Herpes Simplex Encephalitis (1); Arbovirus Encephalitis (6)
